Organism: Drosophila melanogaster
Source: Alliance of Genome Resources disease annotations
Evidence codes: IEA electronic annotation

Associated genes (1):
- grn (grain): implicated via orthology, IEA based on GATA3 (Hsa), Gata3 (Mmu)

Disease: hypoparathyroidism-deafness-renal disease syndrome
A chromosomal deletion syndrome that is characterized by autosomal dominant inheritance of hypoparathyroidism, sensorineural deafness and progressive renal failure and that has material basis in chromosome deletion that results in haploinsufficiency of the GATA3 gene on chromosome 10p14.
Identifier: DOID:0060878
Synonyms: Barakat syndrome; GATA3-RELATED CONDITION; HDR; HDRS; HDR syndrome; hypoparathyroidism, sensorineural deafness, and renal disease
Parent terms: is a chromosomal deletion syndrome; is a sensorineural hearing loss; is a hypoparathyroidism; is a nephrosis
